Gene list: thyroxine 5-deiodinase activity
Species: Danio rerio
Database: FishEnrichr library Phenotype GeneRIF Predicted zscore
Set type: genes predicted for the term from their co-expression with genes already linked to it

Genes (69):
ar, dhrs9, gpx4a, cldn15lb, cxadr, csad, cat, angptl6, gamt, igf2b, aldh8a1, agt, cyp27b1, hnf1ba, hsd17b4, enc3, eepd1, sod1, ghrb, osbpl2b, esr2a, kcng4b, met, sdc2, apoc1,
leg1.1, slc26a2, dhh, f10, soat2, gcgra, leg1.2, rbp4, fdx1, fgf19, rdh1, dio1, ihha, cobl, tm4sf5, pllp, park7, anxa4, hamp, fn1b, ttpa, dlc, foxa2, onecutl, tm4sf4,
cdo1, slc2a2, slco1d1, igf2a, esr2b, dio2, cyp3a65, foxa3, slc31a1, plxnb2a.1, furina, myo1b, igf1, st3gal7, gapdh, mttp, gata6, shbg, nr5a2
